Organism: Drosophila melanogaster
Source: Alliance of Genome Resources disease annotations
Evidence codes: IEA electronic annotation

Associated genes (5):
- Sas-4 (Spindle assembly abnormal 4): implicated via orthology, IEA based on Cpap (Mmu)
- wuho (wuho): implicated via orthology, IEA based on TRM82 (Sce)
- cnn (centrosomin): implicated via orthology, IEA based on CDK5RAP2 (Hsa)
- Dna2 (DNA replication helicase/nuclease 2): implicated via orthology, IEA based on DNA2 (Sce)
- mei-41 (meiotic 41): implicated via orthology, IEA based on Atr (Mmu), MEC1 (Sce)

Shown not to apply (1):
Nin

Further genes annotated to more specific terms (6):
- cerv (cervantes)
- CG42299 (uncharacterized protein)
- CG42300 (uncharacterized protein)
- Nin (Ninein)
- nopo (no poles)
- qjt (quijote)

Disease: Seckel syndrome
A syndrome characterized by intrauterine growth retardation and postnatal dwarfism with microcephaly and intellectual disability.
Identifier: DOID:0050569
Synonyms: bird-headed dwarfism; Harper's syndrome; microcephalic primordial dwarfism; SCKL; Virchow-Seckel dwarfism
Parent terms: is a autosomal recessive disease; is a syndrome; is a Multiple Abnormalities
Child terms with annotated genes: Seckel syndrome 9 (1); Seckel syndrome 1 (1); Seckel syndrome 10 (4); Seckel syndrome 8 (1); Seckel syndrome 4 (1); Seckel syndrome 7 (1)
